Organism: Homo sapiens
Source: Probes & Drugs

Targets (5):
- PPO1: biochemical pActivity 7.0
- PPO2: biochemical pActivity 7.0
- PPO3: biochemical pActivity 7.0
- PPO4: biochemical pActivity 7.0
- PSMB8 (proteasome 20S subunit beta 8): covalent

Compound: PD224568
